Organism: Rattus norvegicus
Source: Gene Ontology annotations
Aspect: biological process
Evidence codes: ISO sequence orthology; ISS sequence or structural similarity

Genes annotated directly (2):
- Ccr2 (C-C motif chemokine receptor 2): involved in, ISS; ISO
- Xcl1 (X-C motif chemokine ligand 1): involved in, ISO

Further genes annotated to more specific terms (1):
Adam8

GO term: positive regulation of thymocyte migration
Any process that activates or increases the frequency, rate or extent of thymocyte migration.
Identifier: GO:2000412
Synonyms: positive regulation of thymic lymphocyte migration
Parent terms: is a positive regulation of T cell migration; is a regulation of thymocyte migration
Regulates: positively regulates thymocyte migration
Child terms with annotated genes: positive regulation of fibronectin-dependent thymocyte migration (1)
